Organism: Xenopus laevis
Source: Gene Ontology annotations
Aspect: molecular function
Evidence codes: IEA electronic annotation

Genes annotated directly (1):
- naprt.S: enables, IEA

GO term: nicotinate phosphoribosyltransferase activity
Catalysis of the reaction: nicotinate + 5-phospho-alpha-D-ribose 1-diphosphate + ATP + H2O = nicotinate beta-D-ribonucleotide + ADP + phosphate + diphosphate.
Identifier: GO:0004516
Parent terms: is a ligase activity, forming carbon-nitrogen bonds
